Organism: Caenorhabditis elegans
Source: Alliance of Genome Resources curated wild-type expression

Genes expressed here (3):
- egl-18 (Putative transcription factor egl-18): (Nematoda Life Stage, in situ reporter) PMID:11532911
- elt-6 (Transcription factor elt-6): (Nematoda Life Stage, in situ reporter) PMID:11532911
- ten-1 (EGF-like domain-containing protein;Teneurin-1;Tox-GHH domain-containing protein): (Nematoda Life Stage, in situ reporter) PMID:15936327

Structure: ABpraaappp
embryonic cell
Identifier: WBbt:0006194
Parent terms: is a embryonic cell
